Organism: Homo sapiens
Source: Gene Ontology annotations
Aspect: biological process
Evidence codes: IDA direct assay; IEA electronic annotation; ISS sequence or structural similarity

Genes annotated directly (3):
- TBX5 (T-box transcription factor 5): involved in, IDA PMID:15138308
- BMP2 (bone morphogenetic protein 2): involved in, ISS
- NKX2-6 (NK2 homeobox 6): involved in, ISS; IEA

Further genes annotated to more specific terms (7):
WT1, BMP5, FLRT3, TBX20, NOTCH1, BMP7, DLL4

GO term: pericardium development
The process whose specific outcome is the progression of the pericardium over time, from its formation to the mature structure. The pericardium is a double-walled sac that contains the heart and the roots of the aorta, vena cava and the pulmonary artery.
Identifier: GO:0060039
Parent terms: is a epithelium development; part of heart development
Child terms with annotated genes: pericardium morphogenesis (6); visceral serous pericardium development (1)
